Organism: Homo sapiens
Source: miEAA, GO Annotations indirect mature

microRNAs (196):
hsa-miR-1251-5p, hsa-miR-520h, hsa-miR-4793-3p, hsa-miR-34b-3p, hsa-miR-5191, hsa-miR-3652, hsa-miR-2467-3p, hsa-miR-766-3p, hsa-miR-4649-3p, hsa-miR-6501-5p, hsa-miR-484, hsa-miR-4501, hsa-miR-877-3p, hsa-miR-3681-5p, hsa-miR-196a-5p, hsa-miR-4659a-3p, hsa-miR-30a-5p, hsa-miR-6833-3p, hsa-miR-410-3p, hsa-miR-517-5p, hsa-miR-130b-5p, hsa-miR-21-5p, hsa-miR-1250-3p, hsa-miR-5587-3p, hsa-miR-106a-5p,
hsa-miR-365a-3p, hsa-miR-5100, hsa-miR-6884-5p, hsa-miR-222-3p, hsa-miR-5011-5p, hsa-miR-6741-3p, hsa-miR-362-5p, hsa-miR-7160-5p, hsa-miR-4698, hsa-miR-122-5p, hsa-miR-611, hsa-miR-2681-3p, hsa-miR-130b-3p, hsa-miR-548bb-3p, hsa-miR-3926, hsa-miR-17-5p, hsa-miR-454-3p, hsa-miR-6763-3p, hsa-miR-6797-5p, hsa-miR-6746-5p, hsa-miR-4786-5p, hsa-miR-628-3p, hsa-miR-151a-5p, hsa-miR-3135b, hsa-miR-153-5p,
hsa-miR-1260b, hsa-miR-4671-5p, hsa-miR-6873-3p, hsa-miR-6729-5p, hsa-miR-151b, hsa-miR-7151-3p, hsa-miR-3131, hsa-miR-1249-5p, hsa-miR-4280, hsa-miR-320a-3p, hsa-miR-190a-3p, hsa-miR-3609, hsa-miR-1277-5p, hsa-miR-4650-5p, hsa-miR-409-3p, hsa-miR-93-5p, hsa-miR-6769b-3p, hsa-miR-665, hsa-miR-548am-3p, hsa-miR-130a-3p, hsa-miR-940, hsa-miR-1976, hsa-miR-548x-3p, hsa-miR-203a-3p, hsa-miR-661,
hsa-miR-22-5p, hsa-miR-192-5p, hsa-miR-7110-3p, hsa-miR-6504-3p, hsa-miR-548ae-3p, hsa-miR-548ah-3p, hsa-miR-4723-3p, hsa-miR-301b-3p, hsa-miR-548aq-3p, hsa-miR-2116-5p, hsa-miR-6808-5p, hsa-miR-3929, hsa-miR-3183, hsa-miR-3942-3p, hsa-miR-325, hsa-miR-5591-3p, hsa-miR-6720-5p, hsa-miR-5706, hsa-miR-520g-3p, hsa-miR-152-5p, hsa-miR-500a-3p, hsa-miR-6849-3p, hsa-miR-4478, hsa-miR-4649-5p, hsa-miR-106a-3p,
hsa-miR-4423-5p, hsa-miR-6889-3p, hsa-miR-548ah-5p, hsa-miR-4524b-3p, hsa-miR-10a-5p, hsa-miR-8066, hsa-miR-8087, hsa-miR-376b-5p, hsa-miR-1299, hsa-miR-6515-5p, hsa-miR-4456, hsa-miR-365b-3p, hsa-miR-532-3p, hsa-miR-3064-3p, hsa-miR-301a-3p, hsa-miR-4707-5p, hsa-miR-4295, hsa-miR-548z, hsa-miR-4677-5p, hsa-miR-4659b-3p, hsa-miR-548aj-3p, hsa-miR-7703, hsa-miR-3666, hsa-miR-4753-3p, hsa-miR-4257,
hsa-miR-376c-5p, hsa-miR-4252, hsa-miR-6747-3p, hsa-let-7b-5p, hsa-miR-6729-3p, hsa-miR-6893-5p, hsa-miR-4511, hsa-miR-582-3p, hsa-miR-1255b-2-3p, hsa-miR-96-3p, hsa-miR-106b-5p, hsa-miR-548s, hsa-miR-4768-5p, hsa-miR-548j-3p, hsa-miR-4782-5p, hsa-miR-548ac, hsa-miR-331-3p, hsa-miR-548d-3p, hsa-miR-7-5p, hsa-miR-6809-3p, hsa-miR-3945, hsa-miR-6859-3p, hsa-miR-1827, hsa-miR-452-3p, hsa-miR-4486,
hsa-miR-744-3p, hsa-miR-618, hsa-miR-6875-3p, hsa-miR-619-3p, hsa-miR-1226-3p, hsa-miR-6807-5p, hsa-miR-6500-3p, hsa-miR-5580-5p, hsa-miR-504-3p, hsa-miR-5197-5p, hsa-miR-33a-3p, hsa-miR-98-5p, hsa-miR-7851-3p, hsa-miR-125a-3p, hsa-miR-26b-5p, hsa-miR-660-5p, hsa-miR-939-3p, hsa-miR-149-5p, hsa-miR-4474-5p, hsa-miR-3616-3p, hsa-miR-6877-3p, hsa-miR-3622b-5p, hsa-miR-92a-3p, hsa-miR-516b-5p, hsa-miR-6771-5p,
hsa-miR-6862-5p, hsa-miR-6819-3p, hsa-miR-769-5p, hsa-miR-20a-5p, hsa-miR-675-5p, hsa-miR-508-5p, hsa-miR-6512-3p, hsa-miR-485-5p, hsa-miR-3614-5p, hsa-miR-6787-3p, hsa-miR-6817-3p, hsa-miR-215-5p, hsa-miR-877-5p, hsa-miR-4253, hsa-miR-3163, hsa-miR-548h-3p, hsa-miR-4430, hsa-let-7e-5p, hsa-miR-615-3p, hsa-miR-6849-5p, hsa-miR-5690

microRNA set: multi-pass transmembrane protein insertion into ER membrane (GO:0160063)
